# microtubule plus end polymerase activity

Organism: Aspergillus nidulans FGSC A4
Source: Gene Ontology annotations
Aspect: molecular function
Evidence codes: IBA biological aspect of ancestor; IEA electronic annotation

Catalysis of the transfer of tubulin dimers to the plus end of a microtubule. The reaction is reversible depending on the availability of dimers.

Genes annotated directly (1):
- alpA (protein alpA): enables, IBA; IEA

Identifier: GO:0061863
Parent terms: is a transferase activity; is a catalytic activity, acting on a protein
